# GOMF_NATURAL_KILLER_CELL_LECTIN_LIKE_RECEPTOR_BINDING

Organism: Mus musculus
Source: MSigDB 2026.2.Mm, GO molecular function

natural killer cell lectin-like receptor binding

Members (22):
- Ulbp1 (UL16 binding protein 1)
- Mill1 (MHC I like leukocyte 1)
- H2-T23 (histocompatibility 2, T region locus 23)
- Clec2h (C-type lectin domain family 2, member h)
- Clec2g (C-type lectin domain family 2, member g)
- Clec2f (C-type lectin domain family 2, member f)
- Ptpn6 (protein tyrosine phosphatase, non-receptor type 6)
- H2-K1 (histocompatibility 2, K1, K region)
- H2-Q4 (histocompatibility 2, Q region locus 4)
- H2-Q2 (histocompatibility 2, Q region locus 2)
- H2-D1 (histocompatibility 2, D region locus 1)
- H60b (histocompatibility 60b)
- Raet1d (retinoic acid early transcript delta)
- Raet1e (retinoic acid early transcript 1E)
- H2-Q1 (histocompatibility 2, Q region locus 1)
- H60c (histocompatibility 60c)
- Clec2d (C-type lectin domain family 2, member d)
- Clec2i (C-type lectin domain family 2, member i)
- H2-Q6 (histocompatibility 2, Q region locus 6)
- H2-Q10 (histocompatibility 2, Q region locus 10)
- H2-Q7 (histocompatibility 2, Q region locus 7)
- Mill2 (MHC I like leukocyte 2)

Exact source: GO:0046703
